Organism: Mus musculus
Source: Gene Ontology annotations
Aspect: biological process
Evidence codes: IEA electronic annotation; ISO sequence orthology

Genes annotated directly (1):
- Foxf1 (forkhead box F1): involved in, IEA; ISO

GO term: embryonic ectodermal digestive tract morphogenesis
The process, occurring during the embryonic phase, by which the anatomical structures of the ectodermal digestive tract are generated and organized.
Identifier: GO:0048613
Parent terms: is a embryonic morphogenesis; part of embryonic digestive tract morphogenesis; part of ectodermal digestive tract morphogenesis; part of embryonic ectodermal digestive tract development
